abolished cell population growth on xanthine nitrogen source
Schizosaccharomyces pombe, PomBase single-locus phenotype annotations

A vegetative cell population growth phenotype in which a cell population does not grow in a medium containing xanthine as the nitrogen source.

Identifier: FYPO:0003648
Synonyms: abolished vegetative cell population growth on xanthine nitrogen source; cell population growth on xanthine nitrogen source abolished
Parent terms: is a abolished vegetative cell population growth

Genes whose perturbation gives this phenotype (1):
- xan1 (alpha-ketoglutarate-dependent xanthine dioxygenase Xan1): xan1delta (deletion, cell growth assay) PMID:15948966
